ZNF615 (zinc finger protein 615)
Homo sapiens, ChEA3 tissue library, lymphatic

Content: genes co-expressed with the factor in samples of this tissue

Co-expressed genes (300):
XIAP FRS2 SHPRH TRPM7 ZNF33A RCHY1 ZCCHC4 MYNN EXOC8 SMC5 ARPP19 LDHAL6CP RP11-526D8.11 ZNF654 ZNF613 TPP2 SLC5A3 ZNF41 MMS22L TRAPPC11 ZNF100 AC092881.1 PHIP ZNF121 ZNF350
TMEM106B COG6 C1GALT1 LATS1 METTL25 RNF34 BAG4 COG5 PPP1R12A ZNF257 MFSD8 EMSY ZNF432 ZNF649 AMMECR1 ZNF836 REV3L FAM185A ZNF880 CPSF2 UBR1 CENPC SAXO6 KLHL28 PTER
SBNO1 GIN1 SCAPER UEVLD ARID4B ATG5 MSH3 PDS5B SUCLG2P4 CNOT9 ZNF597 ABHD13 ZNF248 SPICE1 TMEM68 ZKSCAN8 CCDC90B DNAJC16 ZNF287 USP33 THAP5 AQR THUMPD1 NCOA2 POMK
USP37 AC013264.1 TPM3P9 RP4-814D15.2 SEPSECS PTPN4 KICS2 AC008072.1 BCLAF1 ANKRD12 PIBF1 ZNF217 MON2 SLC25A40 ZNF726 VCPIP1 PDE12 GDAP2 SLF1 ZMYM5 FBXO38 POLH CMTR2 VTI1A CEP43
KANSL2 SACM1L MORC3 ZNF451 RP3-415N12.1 GNPDA2 YWHAZ ZNF16 SCYL3 KIAA1586 PDIK1L RP11-1094M14.7 CBLL1 ZNF441 CCDC7 ZNF678 ST7L ZNF621 FANCB ZBED6 OTUD6B GPR180 GPATCH2 ESCO1 HELZ
ZNF573 DNAJB14 TBL1XR1 ETAA1 DDHD1 FANCM ZNF211 NFXL1 IREB2 CHIC1 KRABD2 ELP1 TECRL BLTP1 ASB7 ATF7IP GMCL1 DPH6 PPIP5K2 MSANTD4 SENP1 SP4 LIG3 XRN1 POC1B
ATF7IP2 LINS1 RP11-244H3.4 UBE4A TAF1B NAA35 BNIP2 C11orf65 SLFN12L ELOVL6 ASCC1 PGBD2 SULT1C5P TRDMT1 TMEM67 TVP23B THOC2 CCNDBP1 ALG6 METTL14 RAB8B KBTBD3 DHX35 SECISBP2L ZKSCAN4
EYA3 AFG2A VTA1 MTND5P26 UBXN2B FYTTD1 SCAF11 ZNF644 EEF1A1P3 ARL14EP TSPYL4 RBMXL1 GIT2 TXK SRP72P2 CRACR2A RBL1 AC007000.10 RP11-56B16.2 TADA1 RP11-315D13.1 POFUT3 RAD1 LDAH EPPIN
TUT7 CHD9 TSNAX PIK3R4 FAM120B NPM1P37 MBNL1 FRG1BP MKLN1 CILK1 KAT7 TMEM184C POLR2B RPS6KA5 ZNF253 STX17 SNX14 DUSP18 ARMC8 TES RAB11FIP1 DCUN1D1 C5orf22 UBE3B TTC9C
FIG4 ACTR8 VPS41 TBC1D32 ZNF91 RP11-75A9.3 XPO4 NAT1 AAGAB FRYL LDHAL6A PATE4 ELOVL5 CEP57 ENTPD1 TEC N4BP2 SPRTN ABHD15 STK26 POGK SEPTIN7P1 AK3P5 MIS18BP1 ZNF460
RP11-466F5.4 RIF1 ZNF776 TM2D3 DUSP11 MAP3K7 TOX4 ZSCAN12 CCDC91 ASCC3 VPS13B METTL4 CLEC1B PROSER1 GS1-124K5.2 TBK1 ZNF407 AKAP9 ZNF420 ARHGEF6 SDR42E1 ZNF493 ZNF195 SIKE1 HIF1AN
CLDND1 NCBP1 IBTK IL2RG CROT R3HCC1L MRPS30 ZSCAN25 RABGAP1L FSD1L GPR174 MTBP ZNF304 ZNF66 JMY RAB28 DCLRE1A EMBP1 INO80D FOXN2 LINC02898 OR4A14P ZCCHC8 NCOA3 NCR3
